EXOC7
Homo sapiens, miEAA, NPInter mature

microRNAs (44):
- hsa-miR-1197
- hsa-miR-125b-5p
- hsa-miR-130a-3p
- hsa-miR-130b-3p
- hsa-miR-138-2-3p
- hsa-miR-139-3p
- hsa-miR-141-3p
- hsa-miR-145-3p
- hsa-miR-152-3p
- hsa-miR-192-3p
- hsa-miR-199a-5p
- hsa-miR-199b-5p
- hsa-miR-19b-1-5p
- hsa-miR-200a-3p
- hsa-miR-212-5p
- hsa-miR-215-5p
- hsa-miR-218-1-3p
- hsa-miR-22-3p
- hsa-miR-296-3p
- hsa-miR-299-3p
- hsa-miR-29b-1-5p
- hsa-miR-300
- hsa-miR-301a-3p
- hsa-miR-301b-3p
- hsa-miR-3064-3p
- hsa-miR-320b
- hsa-miR-320c
- hsa-miR-320d
- hsa-miR-324-3p
- hsa-miR-328-3p
- hsa-miR-331-3p
- hsa-miR-362-5p
- hsa-miR-3666
- hsa-miR-370-3p
- hsa-miR-4295
- hsa-miR-4429
- hsa-miR-454-3p
- hsa-miR-455-3p
- hsa-miR-500b-5p
- hsa-miR-5195-3p
- hsa-miR-615-3p
- hsa-miR-6504-3p
- hsa-miR-7-2-3p
- hsa-miR-874-3p
